# Estrone Metabolism

Organism: Rattus norvegicus
Source: SMPDB, Enrichment Map gene sets
Note: members projected from human orthologs

Genes (13):
Pdia2, Erp29, Dnajb11, Pdia4, Cyp3a73, Sdf2l1, Hspa5, Ugt1a1, Cyp1a1, Hsd17b1, Comt, Pdia6, Hyou1

Identifier: SMP0030880
